Organism: Xenopus laevis
Source: Alliance of Genome Resources disease annotations
Evidence codes: IEA electronic annotation

Associated genes (9):
- esr1.L (estrogen receptor 1 L homeolog): implicated via orthology, IEA based on ESR1 (Hsa)
- esr1.S (estrogen receptor 1 S homeolog): implicated via orthology, IEA based on ESR1 (Hsa)
- mlh1.S (mutL homolog 1 S homeolog): implicated via orthology, IEA based on MLH1 (Hsa)
- mthfr.L (methylenetetrahydrofolate reductase (NAD(P)H) L homeolog): implicated via orthology, IEA based on MTHFR (Hsa)
- mthfr.S (methylenetetrahydrofolate reductase (NAD(P)H) S homeolog): implicated via orthology, IEA based on MTHFR (Hsa)
- phb1.L (prohibitin 1 L homeolog): implicated via orthology, IEA based on PHB1 (Hsa)
- phb1.S (prohibitin 1 S homeolog): implicated via orthology, IEA based on PHB1 (Hsa)
- pten.L (phosphatase and tensin homolog L homeolog): implicated via orthology, IEA based on PTEN (Hsa)
- pten.S (phosphatase and tensin homolog S homeolog): implicated via orthology, IEA based on PTEN (Hsa)

Disease: sporadic breast cancer
A breast carcinoma that occurs in people who do not have a family history of that cancer or an inherited change in their DNA that would increase their risk for that cancer.
Identifier: DOID:8029
Parent terms: is a breast carcinoma
